GO term: 'de novo' NAD+ biosynthetic process from L-tryptophan
Species: Saccharomyces cerevisiae S288C
Database: Gene Ontology annotations
Description: The chemical reactions and pathways resulting in the formation of nicotinamide adenine dinucleotide (NAD+), beginning with the catabolism of L-tryptophan into the precursor quinolinate. NAD+ is a coenzyme that interconverts with its reduced form, NADH, in many redox and catabolic reactions.
Identifier: GO:0034354
Synonyms: 'de novo' NAD biosynthetic process from L-tryptophan
Parent terms: is a aromatic amino acid metabolic process; is a NAD+ biosynthetic process; is a indole-containing compound metabolic process; is a proteinogenic amino acid metabolic process
Aspect: biological process
Evidence codes: IBA biological aspect of ancestor; IEA electronic annotation; IGI genetic interaction

Genes annotated directly (7):
- BNA1 (3-hydroxyanthranilate 3,4-dioxygenase): involved in, IGI with NPT1 PMID:12062417; IBA; IEA
- BNA2 (dioxygenase BNA2): involved in, IGI with NPT1 PMID:12062417; IBA
- BNA4 (kynurenine 3-monooxygenase): involved in, IGI with NPT1 PMID:12062417; IEA
- BNA5 (kynureninase): involved in, IGI with NPT1 PMID:12062417; IEA
- BNA6 (nicotinate-nucleotide diphosphorylase (carboxylating)): involved in, IGI with NPT1 PMID:12062417
- BNA7 (arylformamidase): involved in, IEA
- QNS1 (glutamine-dependent NAD(+) synthetase): involved in, IBA
